fatty-acyl-CoA binding (GO:0000062)
Homo sapiens, miEAA, GO Annotations indirect mature

microRNAs (247):
hsa-miR-5001-3p hsa-miR-6130 hsa-miR-3130-3p hsa-miR-5690 hsa-miR-4671-3p hsa-miR-30e-3p hsa-miR-548aj-3p hsa-miR-548d-3p hsa-miR-17-5p hsa-miR-3668 hsa-miR-26a-5p hsa-miR-548ah-3p hsa-miR-6829-3p hsa-miR-6836-3p hsa-miR-1249-5p hsa-miR-1321 hsa-miR-30d-3p hsa-miR-548aw hsa-miR-5571-5p hsa-miR-7-2-3p hsa-miR-3689b-3p hsa-miR-6851-5p hsa-miR-21-5p hsa-miR-4733-5p hsa-miR-4279
hsa-miR-6845-5p hsa-miR-6753-5p hsa-miR-214-5p hsa-miR-545-3p hsa-miR-4740-3p hsa-miR-320e hsa-miR-4756-5p hsa-miR-4453 hsa-miR-3689c hsa-miR-7-1-3p hsa-miR-20b-5p hsa-miR-4722-3p hsa-miR-193b-3p hsa-miR-662 hsa-miR-3664-3p hsa-miR-324-3p hsa-miR-4282 hsa-miR-495-3p hsa-miR-379-3p hsa-miR-6884-5p hsa-miR-548j-3p hsa-miR-548e-5p hsa-miR-4755-5p hsa-miR-5699-3p hsa-miR-6514-3p
hsa-miR-8077 hsa-miR-4286 hsa-miR-411-3p hsa-miR-1-3p hsa-miR-1827 hsa-miR-7160-5p hsa-miR-2681-3p hsa-miR-6798-3p hsa-miR-211-5p hsa-miR-31-5p hsa-miR-1273h-5p hsa-miR-223-5p hsa-miR-7977 hsa-miR-3937 hsa-miR-759 hsa-miR-512-5p hsa-miR-4739 hsa-miR-5006-3p hsa-miR-4465 hsa-miR-3942-5p hsa-miR-4728-5p hsa-miR-98-5p hsa-miR-6778-3p hsa-miR-215-5p hsa-miR-3126-3p
hsa-miR-455-3p hsa-miR-3064-5p hsa-miR-6754-5p hsa-miR-6872-3p hsa-miR-6791-3p hsa-miR-106b-5p hsa-miR-5707 hsa-miR-194-5p hsa-miR-4538 hsa-miR-6500-3p hsa-miR-4433a-3p hsa-miR-500a-3p hsa-miR-155-5p hsa-miR-548am-3p hsa-miR-93-5p hsa-miR-190a-3p hsa-miR-660-3p hsa-miR-4540 hsa-miR-3116 hsa-miR-4776-3p hsa-miR-454-3p hsa-miR-3689a-3p hsa-miR-4801 hsa-miR-4703-5p hsa-miR-4695-5p
hsa-miR-6747-3p hsa-miR-609 hsa-miR-149-3p hsa-miR-6771-3p hsa-miR-4762-5p hsa-miR-555 hsa-miR-548f-5p hsa-miR-548aj-5p hsa-miR-7151-5p hsa-miR-192-5p hsa-miR-6890-3p hsa-miR-548x-3p hsa-miR-4421 hsa-miR-4640-3p hsa-miR-6762-5p hsa-miR-6797-5p hsa-miR-4295 hsa-miR-4772-3p hsa-miR-6838-3p hsa-miR-760 hsa-miR-3652 hsa-miR-1304-3p hsa-miR-6073 hsa-miR-19b-3p hsa-miR-19a-3p
hsa-miR-6807-5p hsa-miR-615-3p hsa-miR-149-5p hsa-miR-548aq-3p hsa-miR-5697 hsa-miR-6785-5p hsa-miR-4649-3p hsa-miR-940 hsa-miR-301b-3p hsa-miR-4731-3p hsa-miR-16-5p hsa-miR-548h-3p hsa-miR-3123 hsa-miR-661 hsa-miR-6516-5p hsa-miR-1303 hsa-miR-5011-5p hsa-miR-6727-3p hsa-miR-335-5p hsa-miR-18a-3p hsa-miR-31-3p hsa-miR-1976 hsa-miR-2355-5p hsa-miR-6746-5p hsa-miR-1297
hsa-miR-4703-3p hsa-miR-6842-3p hsa-miR-6134 hsa-miR-542-3p hsa-miR-124-3p hsa-miR-548ac hsa-miR-122-3p hsa-miR-510-5p hsa-miR-4684-5p hsa-miR-1236-5p hsa-miR-301a-3p hsa-miR-548g-5p hsa-miR-3159 hsa-miR-130b-3p hsa-miR-338-5p hsa-miR-4794 hsa-miR-3614-5p hsa-miR-548z hsa-miR-5010-3p hsa-miR-24-3p hsa-miR-769-5p hsa-miR-4722-5p hsa-miR-195-3p hsa-miR-6780a-5p hsa-miR-6840-3p
hsa-miR-7113-5p hsa-miR-1229-3p hsa-miR-6504-3p hsa-miR-204-5p hsa-miR-548ae-3p hsa-miR-6871-5p hsa-miR-20a-5p hsa-miR-627-3p hsa-miR-4682 hsa-miR-6883-5p hsa-miR-30b-3p hsa-miR-4441 hsa-miR-6808-5p hsa-miR-30a-3p hsa-miR-7106-5p hsa-miR-3190-3p hsa-miR-186-5p hsa-miR-3689d hsa-miR-3675-3p hsa-miR-6799-5p hsa-miR-6133 hsa-miR-6779-5p hsa-miR-6772-5p hsa-miR-485-5p hsa-miR-6811-3p
hsa-miR-4446-5p hsa-miR-6129 hsa-miR-519d-3p hsa-miR-26b-5p hsa-miR-3680-3p hsa-miR-4430 hsa-miR-548x-5p hsa-miR-623 hsa-miR-2277-3p hsa-miR-3679-3p hsa-miR-192-3p hsa-miR-5586-3p hsa-miR-4478 hsa-miR-4716-5p hsa-miR-6499-3p hsa-miR-6847-3p hsa-miR-6086 hsa-miR-4768-3p hsa-miR-5688 hsa-miR-548bb-3p hsa-miR-377-5p hsa-miR-16-2-3p hsa-miR-6776-5p hsa-miR-361-3p hsa-miR-4270
hsa-miR-622 hsa-miR-1282 hsa-miR-6504-5p hsa-miR-6893-5p hsa-miR-511-3p hsa-miR-1468-3p hsa-miR-664a-5p hsa-miR-1260b hsa-miR-3929 hsa-miR-1277-5p hsa-miR-7151-3p hsa-miR-665 hsa-miR-34b-3p hsa-miR-6771-5p hsa-miR-130a-3p hsa-miR-3666 hsa-miR-4284 hsa-miR-142-3p hsa-miR-4272 hsa-miR-495-5p hsa-miR-4510 hsa-miR-6127
